Organism: Rattus norvegicus
Source: Gene Ontology annotations
Aspect: molecular function
Evidence codes: IEA electronic annotation; ISO sequence orthology; ISS sequence or structural similarity

Genes annotated directly (3):
- Skp1 (S-phase kinase-associated protein 1): enables, ISO
- Styx (serine/threonine/tyrosine interacting protein): enables, ISO
- Prkn (parkin RBR E3 ubiquitin protein ligase): enables, ISS; IEA; ISO

GO term: F-box domain binding
Binding to an F-box domain of a protein.
Identifier: GO:1990444
Parent terms: is a protein domain specific binding
